Relations of Homo sapiens PHETA1 in MSigDB transcription factor motif sets, through Pathway Commons

PHETA1 has its expression controlled by ZEB1.